Phenotype: Flattened, squared-off epiphyses of tubular bones
Species: Homo sapiens
Database: Human Phenotype Ontology gene annotations
Identifier: HP:0006172
Synonyms: Flattened, squared-off end part of tubular bones
Parent terms: is a Epiphyseal deformities of tubular bones; is a Flattened epiphysis

Genes with this phenotype in their diseases (1):
- COL2A1 (collagen type II alpha 1 chain): Kniest dysplasia (OMIM:156550)
